Signature: Lymphoma_RuizBallesteros05_39genes
Species: Homo sapiens
Database: GeneSigDB
Description: Table 1. SMZL signature The most highly expressed genes in the SMZL series are shown. The functional signatures cell communication (C)  apoptosis (A)  metabolism (M)  and BCR/NF-?B activation are indicated with \+\". * The most important genes."
Tissue: Lymphoma
Study organism: Human
Platform: Custom cDNA Array
Source paper: PMID 15914563, Table11

Genes (30):
WBP1, POU2AF1, PTPRC, SYK, LPXN, EIF4B, RASSF2, EGR2, ITM2A, HLA-DMB, PTPN1, ENPP2, ADD3, PDE4B, LTB, SP140, UBD, SELL, BIRC3, HLA-DMA, MS4A2, BTAF1, AIM2, E2F5, AMPD3,
TRAF3, TRAF5, PCDH9, NSF, BTK
